# Canavan disease

Organism: Homo sapiens
Source: Enrichr library Rare Diseases GeneRIF Gene Lists
Set type: genes associated with a disease
Resource: https://www.ncbi.nlm.nih.gov/gene/about-generif

Genes (13):
- ASPA (aspartoacylase)
- ASPNAT (aspartate N-acetyltransferase)
- BLM (BLM RecQ like helicase)
- CD40LG (CD40 ligand)
- CFTR (CF transmembrane conductance regulator)
- CYP2D6 (cytochrome P450 family 2 subfamily D member 6 (gene/pseudogene))
- ELP1 (elongator acetyltransferase complex subunit 1)
- FANCC (FA complementation group C)
- GBA1 (glucosylceramidase beta 1)
- MCOLN1 (mucolipin TRP cation channel 1)
- PDCD1 (programmed cell death 1)
- SERPINA1 (serpin family A member 1)
- SMPD1 (sphingomyelin phosphodiesterase 1)
